Organism: Candida dubliniensis CD36
Source: Gene Ontology annotations
Aspect: biological process
Evidence codes: IEA electronic annotation

Genes annotated directly (1):
- SLY41 (Sly41p): acts upstream of or within, IEA

GO term: phosphoenolpyruvate transmembrane import into Golgi lumen
The directed movement of phosphoenolpyruvate into the Golgi lumen across the Golgi membrane.
Identifier: GO:1990536
Parent terms: is a phosphoenolpyruvate transmembrane transport
